# spindle assembly

Organism: Bos taurus
Source: Gene Ontology annotations
Aspect: biological process
Evidence codes: IBA biological aspect of ancestor; IEA electronic annotation; ISS sequence or structural similarity

The aggregation, arrangement and bonding together of a set of components to form the spindle, the array of microtubules and associated molecules that serves to move duplicated chromosomes apart.

Genes annotated directly (3):
- HAUS1 (HAUS augmin like complex subunit 1): involved in, IEA; ISS; IBA
- HAUS3 (HAUS augmin like complex subunit 3): involved in, IEA; IBA
- HAUS4 (HAUS augmin like complex subunit 4): involved in, IEA; IBA

Genes annotated directly: involved in, IEA (11):
- HAUS6 (HAUS augmin like complex subunit 6)
- MAP9 (microtubule associated protein 9)
- RCC1 (regulator of chromosome condensation 1)
- NCOR1 (nuclear receptor corepressor 1)
- HAUS2 (HAUS augmin like complex subunit 2)
- HAUS7 (HAUS augmin like complex subunit 7)
- NEK2 (NIMA related kinase 2)
- KIF11 (kinesin family member 11)
- A0ABI0P0X3
- HDAC3 (histone deacetylase 3)
- HAUS5 (HAUS augmin like complex subunit 5)

Genes annotated directly: involved in, IBA (9):
- CEP63 (centrosomal protein 63)
- CSNK1D (casein kinase 1 delta)
- KASH5 (KASH domain containing 5)
- LOC132344360 (serine/threonine-protein phosphatase 2A 65 kDa regulatory subunit A)
- MAPRE1 (microtubule associated protein RP/EB family member 1)
- MAPRE2 (microtubule associated protein RP/EB family member 2)
- PPP2R1A (protein phosphatase 2 scaffold subunit Aalpha)
- SAC3D1 (SAC3 domain containing 1)
- TUBGCP3 (tubulin gamma complex component 3)

Further genes annotated to more specific terms (35):
- GOLGA2 (golgin A2)
- STAG2 (STAG2 cohesin complex component)
- DCAF13 (DDB1 and CUL4 associated factor 13)
- WRAP73 (WD repeat containing, antisense to TP73)
- RACGAP1 (Rac GTPase activating protein 1)
- AURKB (aurora kinase B)
- SKA3 (spindle and kinetochore associated complex subunit 3)
- STAG1 (STAG1 cohesin complex component)
- WASHC5 (WASH complex subunit 5)
- KIF3B (kinesin family member 3B)
- CCDC69 (coiled-coil domain containing 69)
- KIF2A (kinesin family member 2A)
- MZT1 (mitotic spindle organizing protein 1)
- KIFC1 (kinesin family member C1)
- CCDC61 (coiled-coil domain containing 61)
- KIF3C (kinesin family member 3C)
- LSM14A (LSM14A mRNA processing body assembly factor)
- ABRAXAS2 (abraxas 2, BRISC complex subunit)
- SKA1 (spindle and kinetochore associated complex subunit 1)
- KPNB1 (karyopherin subunit beta 1)
- MAP10 (microtubule associated protein 10)
- TPX2 (TPX2 microtubule nucleation factor)
- ABRAXAS1 (abraxas 1, BRCA1 A complex subunit)
- LZTS2 (leucine zipper tumor suppressor 2)
- CHEK2 (checkpoint kinase 2)
- MISP (mitotic spindle positioning)
- SEH1L (SEH1 like nucleoporin)
- SPICE1 (spindle and centriole associated protein 1)
- RHOA (ras homolog family member A)
- BCCIP (BRCA2 and CDKN1A interacting protein)
- SKA2 (spindle and kinetochore associated complex subunit 2)
- ARHGEF10 (Rho guanine nucleotide exchange factor 10)
- PRICKLE1 (prickle planar cell polarity protein 1)
- NDC80 (NDC80 kinetochore complex component)
- KIF4A (kinesin family member 4A)

Identifier: GO:0051225
Synonyms: bipolar spindle biosynthesis; bipolar spindle formation; spindle biosynthesis; spindle formation
Parent terms: is a spindle organization; is a membraneless organelle assembly; part of chromosome segregation
Child terms with annotated genes: spindle midzone assembly (6); meiotic spindle assembly (7); mitotic spindle assembly (27)
